Organism: Homo sapiens
Source: Enrichr library Rummagene transcription factors
Set type: gene sets mined from supplementary tables of open-access papers
Resource: https://rummagene.com/

Genes (46):
- ACADL (acyl-CoA dehydrogenase long chain)
- ADGRE1 (adhesion G protein-coupled receptor E1)
- ADH1A (alcohol dehydrogenase 1A (class I), alpha polypeptide)
- ADH1B (alcohol dehydrogenase 1B (class I), beta polypeptide)
- ADH1C (alcohol dehydrogenase 1C (class I), gamma polypeptide)
- ARID4B (AT-rich interaction domain 4B)
- BCL2 (BCL2 apoptosis regulator)
- BIRC5 (baculoviral IAP repeat containing 5)
- BMPR1A (bone morphogenetic protein receptor type 1A)
- C8A (complement C8 alpha chain)
- CDC6 (cell division cycle 6)
- CDKN1B (cyclin dependent kinase inhibitor 1B)
- CLDN15 (claudin 15)
- CSF1 (colony stimulating factor 1)
- CXCL11 (C-X-C motif chemokine ligand 11)
- CYP46A1 (cytochrome P450 family 46 subfamily A member 1)
- DMD (dystrophin)
- DUSP2 (dual specificity phosphatase 2)
- ELOA (elongin A)
- ELOVL5 (ELOVL fatty acid elongase 5)
- F2 (coagulation factor II, thrombin)
- GLS (glutaminase)
- HDAC11 (histone deacetylase 11)
- HGFAC (HGF activator)
- HSPA4L (heat shock protein family A (Hsp70) member 4 like)
- ITGBL1 (integrin subunit beta like 1)
- KCNMB1 (potassium calcium-activated channel subfamily M regulatory beta subunit 1)
- LMAN1 (lectin, mannose binding 1)
- MAP3K8 (mitogen-activated protein kinase kinase kinase 8)
- NFIL3 (nuclear factor, interleukin 3 regulated)
- OGDH (oxoglutarate dehydrogenase)
- PLSCR1 (phospholipid scramblase 1)
- PTPA (protein phosphatase 2 phosphatase activator)
- RAB31 (RAB31, member RAS oncogene family)
- RPL18 (ribosomal protein L18)
- SCUBE1 (signal peptide, CUB domain and EGF like domain containing 1)
- SSR1 (signal sequence receptor subunit 1)
- TFPI2 (tissue factor pathway inhibitor 2)
- TLR3 (toll like receptor 3)
- TNFRSF12A (TNF receptor superfamily member 12A)
- TRIAP1 (TP53 regulated inhibitor of apoptosis 1)
- TRIM10 (tripartite motif containing 10)
- TRIM21 (tripartite motif containing 21)
- TRIO (trio Rho guanine nucleotide exchange factor)
- VPS45 (vacuolar protein sorting 45 homolog)
- XBP1 (X-box binding protein 1)

Set: PMC8724844-bt-30-1-98-supple2.xlsx-Hallmark pathways-NFKB1 NFKB1
Study: PMC8724844
